regulation of sodium ion transport
Bos taurus, Gene Ontology annotations

Any process that modulates the frequency, rate or extent of the directed movement of sodium ions (Na+) into, out of or within a cell, or between cells, by means of some agent such as a transporter or pore.

Identifier: GO:0002028
Synonyms: regulation of Na+ transport; regulation of sodium transport
Parent terms: is a regulation of metal ion transport
Regulates: regulates sodium ion transport
Child terms with annotated genes: positive regulation of sodium ion transport (16); negative regulation of sodium ion transport (5); regulation of sodium ion transmembrane transport (20)
Aspect: biological process
Evidence codes: IBA biological aspect of ancestor; IEA electronic annotation; ISS sequence or structural similarity

Genes annotated directly (4):
- ATP1A1 (ATPase Na+/K+ transporting subunit alpha 1): involved in, ISS
- NKAIN1 (sodium/potassium transporting ATPase interacting 1): involved in, IBA; IEA
- NKAIN2 (sodium/potassium transporting ATPase interacting 2): involved in, IBA
- SLC8A1 (solute carrier family 8 member A1): involved in, ISS

Genes annotated directly: involved in, IEA (4):
- NKAIN3 (sodium/potassium transporting ATPase interacting 3)
- PER1 (period circadian regulator 1)
- SCN1B (sodium voltage-gated channel beta subunit 1)
- YWHAH (tyrosine 3-monooxygenase/tryptophan 5-monooxygenase activation protein eta)

Further genes annotated to more specific terms (25):
A0AAA9TJD5, AHCYL1, ATP1B3, BPIFA1, CAV3, CHP1, COMMD1, FXYD1, FXYD2, FXYD4, FXYD5, FXYD6, FXYD7, IGF1, NEDD4, NEDD4L, OSR1, RANGRF, SCN2B, SCN3B, SCN4B, SCN5A, SNTA1, WNK1, WNK3
